# dicarboxylic acid catabolic process

Organism: Canis lupus familiaris
Source: Gene Ontology annotations
Aspect: biological process
Evidence codes: IEA electronic annotation

The chemical reactions and pathways resulting in the breakdown of dicarboxylic acids, any organic acid containing two carboxyl (-COOH) groups.

Genes annotated directly (1):
- ACOT8 (acyl-CoA thioesterase 8): involved in, IEA

Further genes annotated to more specific terms (13):
- A0A8I3P3N0
- A0A8I3Q2X4
- ACSF3 (acyl-CoA synthetase family member 3)
- ALDH18A1 (aldehyde dehydrogenase 18 family member A1)
- ALDH1L1 (aldehyde dehydrogenase 1 family member L1)
- ALDH1L2 (aldehyde dehydrogenase 1 family member L2)
- ASS1 (argininosuccinate synthase 1)
- DDO (D-aspartate oxidase)
- GLUD1 (glutamate dehydrogenase 1)
- GOT1 (glutamic-oxaloacetic transaminase 1)
- GOT2 (glutamic-oxaloacetic transaminase 2)
- MTHFS (methenyltetrahydrofolate synthetase)
- QPRT (quinolinate phosphoribosyltransferase)

Identifier: GO:0043649
Synonyms: dicarboxylate catabolic process; dicarboxylate catabolism; dicarboxylic acid breakdown; dicarboxylic acid catabolism; dicarboxylic acid degradation
Parent terms: is a dicarboxylic acid metabolic process; is a carboxylic acid catabolic process
Child terms with annotated genes: L-aspartate catabolic process (4); L-glutamate catabolic process (4); 10-formyltetrahydrofolate catabolic process (2); quinolinate catabolic process (1); folic acid catabolic process (1); malonate catabolic process (1)
